Organism: Homo sapiens
Source: Harmonizome dataset DisGeNET Gene-Disease Associations
Set type: disease
Association: gene-disease associations curated from genetic association studies
Measurement: genetic association by data aggregation from genome-wide association and other genetic association studies

Genes (34):
- ACCS (1-aminocyclopropane-1-carboxylate synthase homolog (inactive))
- ACSS2 (acyl-CoA synthetase short chain family member 2)
- APOBEC3B (apolipoprotein B mRNA editing enzyme catalytic subunit 3B)
- AREG (amphiregulin)
- ASAH1 (N-acylsphingosine amidohydrolase 1)
- BAG1 (BAG cochaperone 1)
- BAP1 (BRCA1 associated deubiquitinase 1)
- BCL2 (BCL2 apoptosis regulator)
- BCL2L1 (BCL2 like 1)
- CEBPA (CCAAT enhancer binding protein alpha)
- CSF3 (colony stimulating factor 3)
- DPYD (dihydropyrimidine dehydrogenase)
- EGF (epidermal growth factor)
- EGFR (epidermal growth factor receptor)
- FAT1 (FAT atypical cadherin 1)
- GPX1 (glutathione peroxidase 1)
- GRP (gastrin releasing peptide)
- MAL (mal, T cell differentiation protein (MAL blood group))
- MAPK1 (mitogen-activated protein kinase 1)
- MAPK3 (mitogen-activated protein kinase 3)
- PHPT1 (phosphohistidine phosphatase 1)
- PLA2G15 (phospholipase A2 group XV)
- PRAME (PRAME nuclear receptor transcriptional regulator)
- RAD51 (RAD51 recombinase)
- RARB (retinoic acid receptor beta)
- SMN1 (survival of motor neuron 1, telomeric)
- SMN2 (survival of motor neuron 2, centromeric)
- SOX3 (SRY-box transcription factor 3)
- STAT6 (signal transducer and activator of transcription 6)
- TGFA (transforming growth factor alpha)
- TYMS (thymidylate synthetase)
- UROD (uroporphyrinogen decarboxylase)
- VEGFA (vascular endothelial growth factor A)
- XRCC3 (X-ray repair cross complementing 3)

Gene set: Cancer Of Head
Link: https://www.disgenet.org/browser/0/1/0/C0751177
